# PD228394

Organism: Homo sapiens
Source: Probes & Drugs

Targets (4):
- AMPC: biochemical pActivity 4.5
- FBXO3 (F-box protein 3): biochemical pActivity 4.8
- ALDOA (aldolase, fructose-bisphosphate A): biochemical pActivity 4.1
- MAPT (microtubule associated protein tau): biochemical pActivity 6.1
